GO term: regulation of endosome size
Species: Caenorhabditis elegans
Database: Gene Ontology annotations
Description: Any process that modulates the volume of an endosome, a membrane-bounded organelle that carries materials newly ingested by endocytosis.
Identifier: GO:0051036
Parent terms: is a regulation of vesicle size
Aspect: biological process
Evidence codes: IGI genetic interaction

Genes annotated directly (2):
- vps-34 (Phosphatidylinositol 3-kinase catalytic subunit type 3): involved in, IGI with sorf-2, rab-7 PMID:26783301; IGI with rab-7, sorf-1 PMID:26783301
- bec-1 (Beclin homolog): involved in, IGI with rab-7, sorf-1 PMID:26783301
